Organism: Homo sapiens
Source: ChEA3 tissue library, colon
Content: genes co-expressed with the factor in samples of this tissue

Co-expressed genes (300):
WDCP, DDX28, ADO, C4orf46, PLK4, RBAK, ZNF670, HASPIN, SMIM13, SMG8, IPO5, MSANTD4, MRM2, ZNF146, TSN, ALKBH8, ZKSCAN4, RPUSD2, XRCC5, FBXO45, CKAP2, FBXO5, RMP64, DCLRE1A, CSE1L,
MBLAC2, ZBTB6, ATP6V1E2, OBI1, RCBTB1, DHX9, ABCF2, IPO7, NIFK, IARS1, CCT6A2P, GTF3C4, CBX8, XRN2, CKAP5, CKAP2L, HAUS6, SLC39A6, AASDHPPT, ZNF324, DBIL5P, SET, RAN, TMX2P1, ZNF17,
NUP205, MCTS2, PGBD1, GRPEL2, NEDD1, ZNF8-ERVK3-1, EEF1A1, KDM1A, AC004381.6, CDC7, DDX21, TCFL5, EFTUD2, ZNF473, NUF2, RP11-573D15.1, TTF1, NKRF, CENPH, CDC25C, USP1, GFM2, ZFP1, ZNF281, XPO5,
KTI12, NCAPG2, MASTL, ADNP2, GEMIN5, SNRNP48, GMPS, NOL6, BUB1, CAMSAP1, BTF3L4P2, MSH2, TOPBP1, KIF20A, DLGAP5, DHX40, PIGW, CDK1, EIF2S1, NCBP1, BRD7, SRRD, WDR5B, MTPN, SF3B3,
ZBTB39, ZNF35, POLR1B, TTC27, BICD2, RFC1, ICE1, PRPF4, PRPS1P2, ZNF367, RHOQP1, CCT4, NCAPD3, GTF2F2, TEX22, ETF1, ZBTB2, TRIM37, CCT6A, PPAT, KIF11, TAF5, PRC1, WDR53, GZF1,
GCC1, AUNIP, SUPT16H, NUP133, PCGF6, ZSCAN21, PTPN11, MRGBP, CHEK1, TRMT10C, GLMN, THAP12, GEMIN4, GATC, THNSL1, MIS12, DBF4, ZSCAN32, PARP1, GTF3C3, API5, NCAPG, KIF4A, CCT5, CSNK2A1,
PDCD2, BLM, CCNB1IP1, DTL, CDCA2, SMC3, RIOK1, ILF2, CCT2, ZNF180, RFXAP, RRM1, ZNF202, RRP1B, CENPF, UTP14A, UBFD1, MCM2, CENPA, ZNF860, PFN2, PHF13, INTS7, GPR180, SLBP,
MTHFD2, ELP1, ZNF12, AGBL5, HAUS1, ZNF48, TFAM, PTDSS1, UTP18, CDC25A, SHMT2, AHCTF1, PLEKHA8, ASNSD1, GTPBP4, WDHD1, DEPDC1B, TARS1, ANAPC1, FIGNL1, QSOX2, TRIP13, TSEN15, RFC3, ESS2,
PALB2, TRMT6, NEMP1, ZNF689, ZKSCAN2, ADSL, NUP107, CAPRIN1, TXNRD3, POLR2M, ZNF77, SEPHS1, COPS8, ZNF625-ZNF20, PARPBP, B3GALT6, NOC3L, SPAG5, XPOT, DHX57, TNPO3, CCDC43, CDC6, MAD2L1, BAG5,
MAK16, GTF2H3, CDCA4, CDCA7L, LRPPRC, PRMT6, SKP2, ABCE1, ARHGAP11A, DDIAS, POLR1F, DDX47, PSAT1, CCT7, PAX9, ATMIN, MCM6, CENPI, RPE, TOP2A, TSSK5P, BYSL, ORC1, PHKA1, CCT3,
CBX2, ESYT1, KIF18A, COPS3, CAMK2N2, PGM2, EIF3E, CDK2, ASF1A, FANCB, MATR3, MAGEF1, PRIM1, CCNB3, NUP50, RACGAP1, COPS2, WDR77, POLR2B, YTHDF1, NUDT5, AP3M2, RPA1, CBFB, VPS18,
CTD-2124B8.2, FANCM, NCAPD2, USP39, CTD-2021K4.1, UQCC4, UBA2, EPOP, TIMM23, POT1, ZNF286A, DNM1L, DNAJC9, MCM10, HNRNPA1L2, EXO1, AK3P3, MTHFD1L, TXLNG, KNSTRN, ZNF354A, DTD1, MCM4, NUP93, PBK

Transcription factor: ZNF416 (zinc finger protein 416)
